# enzyme-substrate adaptor activity

Organism: Canis lupus familiaris
Source: Gene Ontology annotations
Aspect: molecular function
Evidence codes: IBA biological aspect of ancestor; IEA electronic annotation; ISS sequence or structural similarity

An adaptor that brings together an enzyme and its substrate. Adaptors recruit the substrate to its enzyme, thus contributing to substrate selection and specificity.

Genes annotated directly (2):
- ANAPC7 (anaphase promoting complex subunit 7): enables, IBA; IEA
- GFI1 (growth factor independent 1 transcriptional repressor): enables, ISS; IEA

Genes annotated directly: enables, IBA (9):
- LOC100684762 (proline-rich protein 3-like)
- LOC488909 (proline-rich protein 3-like)
- CDC16 (cell division cycle 16)
- CDC50C (CDC50 family member C)
- A0A8I3MLK6
- CDC50B (cell division cycle 50 P4-ATPase accessory subunit B)
- CDC50A (cell division cycle 50 P4-ATPase accessory subunit A)
- A0A8I3QRP8
- CDC27 (cell division cycle 27)

Genes annotated directly: enables, IEA (8):
- PPP2R2D (protein phosphatase 2 regulatory subunit Bdelta)
- RRAGC (Ras related GTP binding C)
- HSP90AA1 (heat shock protein 90 alpha family class A member 1)
- TUT1 (terminal uridylyl transferase 1, U6 snRNA-specific)
- PPP1R10 (protein phosphatase 1 regulatory subunit 10)
- MAPKAP1 (MAPK associated protein 1)
- WDR6 (WD repeat domain 6)
- RPTOR (regulatory associated protein of MTOR complex 1)

Further genes annotated to more specific terms (99):
AMBRA1 ANKRD9 APPBP2 ARRDC1 ARRDC4 ASB1 ASB16 ASB7 ASB9 AXIN1 CCNF CDC20 CDK5RAP3 CRBN DCAF12 DCAF13 DET1 DTX3L ENC1 FBXL12 FBXL17 FBXL19 FBXL2 FBXL20 FBXL22
FBXL3 FBXL4 FBXL8 FBXO10 FBXO11 FBXO28 FBXO3 FBXO32 FBXO38 FBXO4 FBXO42 FBXO44 FBXO45 FBXO46 FBXO48 FBXO7 FBXW4 FBXW7 FBXW8 FEM1A FEM1B FEM1C HERPUD1 KBTBD12 KBTBD2
KBTBD6 KBTBD8 KCTD10 KCTD13 KCTD17 KEAP1 KLHDC1 KLHDC10 KLHDC2 KLHL10 KLHL11 KLHL15 KLHL17 KLHL18 KLHL2 KLHL21 KLHL22 KLHL24 KLHL25 KLHL29 KLHL30 KLHL32 KLHL35 KLHL36 KLHL38
KLHL4 KLHL40 KLHL41 KLHL6 KLHL7 KLHL8 NMNAT1 PAQR3 PEF1 PRAME RAB40B SKP1 SKP2 SMAD6 SMAD7 SOCS7 SPSB1 SPSB2 SPSB3 SPSB4 TRIM55 TRPC4AP UBR4 VHL

Identifier: GO:0140767
Parent terms: is a protein-macromolecule adaptor activity
Child terms with annotated genes: protein ADP-ribosyltransferase-substrate adaptor activity (2); ubiquitin-like ligase-substrate adaptor activity (97)
